Organism: Mus musculus
Source: Mouse Genome Informatics, Mammalian Phenotype annotations of single-gene genotypes

Genes whose perturbation gives this phenotype (92):
- Ffar3 (free fatty acid receptor 3): Ffar3<tm1Reh>/Ffar3<tm1Reh> PMID:18931303
- Slc13a5 (solute carrier family 13 (sodium-dependent citrate transporter), member 5): Slc13a5<tm1.2Helf>/Slc13a5<tm1.2Helf> PMID:21803289
- Ccdc92 (coiled-coil domain containing 92): Ccdc92<tm1a(KOMP)Mbp>/Ccdc92<tm1a(KOMP)Mbp> PMID:36594018
- Hkdc1 (hexokinase domain containing 1): Hkdc1<tm1a(KOMP)Wtsi>/Hkdc1<+> PMID:27459389
- Ppard (peroxisome proliferator activator receptor delta): Ppard<tm1Jps>/Ppard<tm1Jps> PMID:15001574
- Hif1an (hypoxia-inducible factor 1, alpha subunit inhibitor): Hif1an<tm1.2Rsjo>/Hif1an<tm1.2Rsjo> PMID:20399150
- Slc67a1 (solute carrier family 67 member 1): Slc22a18<tm1Tgot>/Slc22a18<tm1Tgot> PMID:38626531
- Zbtb22 (zinc finger and BTB domain containing 22): Zbtb22<em1Yga>/Zbtb22<em1Yga> PMID:37154299
- Pank1 (pantothenate kinase 1): Pank1<tm1.1Suja>/Pank1<tm1.1Suja> PMID:20559429
- Gatm (glycine amidinotransferase (L-arginine:glycine amidinotransferase)): Gatm<tm1.1Isb>/Gatm<tm1.1Isb> PMID:23026748
- Mirc54: Mirc54<tm1.1Syu>/Mirc54<tm1.1Syu> PMID:34527673
- Crbn (cereblon): Crbn<tm1Csp>/Crbn<tm1Csp> PMID:23349485
- Tlr4 (toll-like receptor 4): Tlr4<Lps-d>/Tlr4<Lps-d> PMID:17519423
- Cbl (Cbl proto-oncogene): Cbl<tm1Ddlb>/Cbl<tm1Ddlb> PMID:15520865
- Sra1 (steroid receptor RNA activator 1): Sra1<tm1a(EUCOMM)Hmgu>/Sra1<tm1a(EUCOMM)Hmgu> PMID:24675075
- Mlxipl (MLX interacting protein-like): Mlxipl<tm1Kuy>/Mlxipl<tm1Kuy> PMID:29669261
- Fabp1 (fatty acid binding protein 1, liver): Fabp1<tm1Ddsn>/Fabp1<tm1Ddsn> PMID:14534295
- Srebf1 (sterol regulatory element binding transcription factor 1): Srebf1<Gt(XC354)Byg>/Srebf1<Gt(XC354)Byg> PMID:19564420
- Plin5 (perilipin 5): Plin5<tm1Tosu>/Plin5<tm1Tosu> PMID:22532565
- Mtfmt (mitochondrial methionyl-tRNA formyltransferase): Mtfmt<em1Heb>/Mtfmt<+> PMID:36983072
- Sertad2 (SERTA domain containing 2): Sertad2<Gt(OST98734)Lex>/Sertad2<Gt(OST98734)Lex> PMID:23291629
- Pon3 (paraoxonase 3): Pon3<tm1Dmsh>/Pon3<tm1Dmsh> PMID:25477283
- Mapk8ip1 (mitogen-activated protein kinase 8 interacting protein 1): Mapk8ip1<tm3.1Rjd>/Mapk8ip1<tm3.1Rjd> PMID:20679483
- Ces1d (carboxylesterase 1D): Ces1d<tm1Reli>/Ces1d<tm1Reli> PMID:20197051
- Ccdc3 (coiled-coil domain containing 3): Ccdc3<tm1Ish>/Ccdc3<tm1Ish> PMID:25605713
- C1qtnf1 (C1q and tumor necrosis factor related protein 1): C1qtnf1<tm1Lex>/C1qtnf1<tm1Lex> PMID:27555298
- Scd1 (stearoyl-Coenzyme A desaturase 1): Scd1<tm1Ntam>/Scd1<tm1Ntam> PMID:18054317
- Foxo6 (forkhead box O6): Foxo6<tm1(KOMP)Vlcg>/Foxo6<tm1(KOMP)Vlcg> PMID:25944898
- Stard10 (StAR related lipid transfer domain containing 10): Stard10<tm1Saaa>/Stard10<tm1Saaa> PMID:23200860
- Prkar2b (protein kinase, cAMP dependent regulatory, type II beta): Prkar2b<tm1Gsm>/Prkar2b<tm1Gsm> PMID:11679434; Prkar2b<tm3Gsm>/Prkar2b<tm3Gsm> PMID:23569242
- Adipor2 (adiponectin receptor 2): Adipor2<tm1Dgen>/Adipor2<tm1Dgen> PMID:17327425
- Ins2 (insulin II): Ins2<Akita>/? PMID:17911348
- Akt1 (Akt serine/threonine kinase 1): Akt1<tm2.1Mbb>/Akt1<tm2.1Mbb> PMID:22037765
- Acot13 (acyl-CoA thioesterase 13): Acot13<tm1Deco>/Acot13<tm1Deco> PMID:22345407
- Prkcd (protein kinase C, delta): Prkcd<tm1Qxu>/Prkcd<tm1Qxu> PMID:21576825
- Cdkal1 (CDK5 regulatory subunit associated protein 1-like 1): Cdkal1<Gt(6062)Tgen>/Cdkal1<Gt(6062)Tgen> PMID:23173044
- Lipe (lipase E, hormone sensitive type): Lipe<tm1Gam>/Lipe<tm1Gam> PMID:11316346; Lipe<tm1Rze>/Lipe<tm1Rze> PMID:11717312; Lipe<tm1Rze>/Lipe<tm1Rze> PMID:12865325
- Lep (leptin): Lep<ob>/Lep<ob> PMID:23864684
- Ppargc1a (peroxisome proliferative activated receptor, gamma, coactivator 1 alpha): Ppargc1a<tm1Brsp>/Ppargc1a<tm1Brsp> PMID:15454086
- Mirc13: Mirc13<tm1.1Mtm>/Mirc13<tm1.1Mtm> PMID:29093267
- Mpzl3 (myelin protein zero-like 3): Mpzl3<tm1Tacz>/Mpzl3<tm1Tacz> PMID:23715724
- G0s2 (G0/G1 switch gene 2): G0s2<tm1(KOMP)Vlcg>/G0s2<tm1(KOMP)Vlcg> PMID:24194501; G0s2<tm1Jgte>/G0s2<tm1Jgte> PMID:25381555
- Gpam (glycerol-3-phosphate acyltransferase, mitochondrial): Gpam<tm1Rcol>/Gpam<tm1Rcol> PMID:12417724; Gpam<tm1.1Dali>/Gpam<tm1.1Dali> PMID:18339309
- Retn (resistin): Retn<tm1Laz>/Retn<tm1Laz> PMID:14976316
- Negr1 (neuronal growth regulator 1): Negr1<m1H>/Negr1<m1H> PMID:22844493
- Itprid2 (ITPR interacting domain containing 2): Itprid2<tm1Sawa>/Itprid2<tm1Sawa> PMID:19156225
- Tmem68 (transmembrane protein 68): Tmem68<tm1a(EUCOMM)Wtsi>/Tmem68<tm1a(EUCOMM)Wtsi> PMID:37648867
- Socs2 (suppressor of cytokine signaling 2): Socs2<tm1Wehi>/Socs2<tm1Wehi> PMID:22562833
- Acacb (acetyl-Coenzyme A carboxylase beta): Acacb<tm1Sjw>/Acacb<tm1Sjw> PMID:11283375
- Ccny (cyclin Y): Ccny<tm1.1Smoc>/Ccny<tm1.1Smoc> PMID:26161966
- Dgat2 (diacylglycerol O-acyltransferase 2): Dgat2<tm1Far>/Dgat2<tm1Far> PMID:14668353
- Scp2 (sterol carrier protein 2, liver): Scp2<tm1Usee>/Scp2<tm1Usee> PMID:9553048; Scp2<tm1Kier>/Scp2<tm1Kier> PMID:17068117
- Akt2 (Akt serine/threonine kinase 2): Akt2<tm1.1Mbb>/Akt2<tm1.1Mbb> PMID:20348245; Akt2<tm1.1Mbb>/Akt2<tm1.1Mbb> PMID:19883618
- Mgll (monoglyceride lipase): Mgll<tm1.1Rzim>/Mgll<tm1.1Rzim> PMID:21454566
- Serpine1 (serine (or cysteine) peptidase inhibitor, clade E, member 1): Serpine1<tm1Mlg>/Serpine1<tm1Mlg> PMID:14747283
- Sox17 (SRY (sex determining region Y)-box 17): Sox17<SHIVA>/Sox17<+> PMID:25141153
- Slc25a24 (solute carrier family 25 (mitochondrial carrier, phosphate carrier), member 24): Slc25a24<tm1Sinos>/Slc25a24<tm1Sinos> PMID:25599384
- Helz2 (helicase with zinc finger 2, transcriptional coactivator): Helz2<tm1Tesa>/Helz2<tm1Tesa> PMID:25004093
- C1qtnf5 (C1q and tumor necrosis factor related protein 5): C1qtnf5<tm1(KOMP)Vlcg>/C1qtnf5<tm1(KOMP)Vlcg> PMID:27143553
- Mtarc1 (mitochondrial amidoxime reducing component 1): Mtarc1<tm1.1Vlcg>/Mtarc1<tm1.1Vlcg> PMID:38437227
- Cav1 (caveolin 1, caveolae protein): Cav1<tm1Kur>/Cav1<tm1Kur> PMID:16973879
- Pnpla7 (patatin-like phospholipase domain containing 7): Pnpla7<tm1.2Murm>/Pnpla7<tm1.2Murm> PMID:36719796
- Cxcl14 (C-X-C motif chemokine ligand 14): Cxcl14<tm1Tha>/Cxcl14<tm1Tha> PMID:17724031
- Foxo1 (forkhead box O1): Foxo1<tm2.1Dac>/Foxo1<tm2.1Dac> PMID:22055502
- Ptpn11 (protein tyrosine phosphatase, non-receptor type 11): Ptpn11<tm1.1Ics>/Ptpn11<+> PMID:25288766
- Phkb (phosphorylase kinase beta): Phkb<em1(IMPC)J>/Phkb<+> PMID:36077341
- Abhd6 (abhydrolase domain containing 6): Abhd6<tm1a(EUCOMM)Hmgu>/Abhd6<tm1a(EUCOMM)Hmgu> PMID:26997277
- Agrp (agouti related neuropeptide): Agrp<tm1Dgen>/Agrp<tm1Dgen> PMID:23864684
- Ilrun (inflammation and lipid regulator with UBA-like and NBR1-like domains): Ilrun<tm1a(KOMP)Wtsi>/Ilrun<tm1a(KOMP)Wtsi> PMID:32912065
- Pnpla8 (patatin-like phospholipase domain containing 8): Pnpla8<tm1Rigr>/Pnpla8<tm1Rigr> PMID:36719796
- Or4m1 (olfactory receptor family 4 subfamily M member 1): Or4m1<em1Tshu>/Or4m1<em1Tshu> PMID:31230984
- Scd2 (stearoyl-Coenzyme A desaturase 2): Scd2<tm1Myz>/Scd2<tm1Myz> PMID:16118274
- Cyth3 (cytohesin 3): Cyth3<tm2a(KOMP)Wtsi>/Cyth3<tm2a(KOMP)Wtsi> PMID:30837656
- Sis (sucrase isomaltase): Sis<em1(IMPC)J>/Sis<em1(IMPC)J> PMID:34914943
- Lpin1 (lipin 1): Lpin1<fld>/Lpin1<fld> PMID:24634820
- Creb3 (cAMP responsive element binding protein 3): Creb3<Gt1Mbac>/Creb3<+> PMID:35637262
- Jund (jun D proto-oncogene, AP-1 transcription factor subunit): Jund<tm1Mya>/Jund<tm1Mya> PMID:24411941
- Lncenc1 (long non-coding RNA, embryonic stem cells expressed 1): Lncenc1<em1Smoc>/Lncenc1<em1Smoc> PMID:33059001
- Nr2c2 (nuclear receptor subfamily 2, group C, member 2): Nr2c2<tm1Amj>/Nr2c2<tm1Amj> PMID:20864514
- Dgat1 (diacylglycerol O-acyltransferase 1): Dgat1<tm1Far>/Dgat1<tm1Far> PMID:16595853
- C1qtnf2 (C1q and tumor necrosis factor related protein 2): C1qtnf2<tm1Lex>/C1qtnf2<tm1Lex> PMID:31439668
- Plin2 (perilipin 2): Plin2<tm1Chan>/Plin2<tm1Chan> PMID:16428458; Plin2<tm1.1Asg>/Plin2<tm1.1Asg> PMID:23402988
- Prkab1 (protein kinase, AMP-activated, beta 1 non-catalytic subunit): Prkab1<tm1Eihl>/Prkab1<tm1Eihl> PMID:19892703
- Lrp6 (low density lipoprotein receptor-related protein 6): Lrp6<Gt(LST067)Byg>/Lrp6<+> PMID:22232553
- Nr1d1 (nuclear receptor subfamily 1, group D, member 1): Nr1d1<tm1Schb>/Nr1d1<tm1Schb> PMID:19721697
- Pck1 (phosphoenolpyruvate carboxykinase 1, cytosolic): Pck1<tm1.1Lre>/Pck1<tm1.1Lre> PMID:11792850
- Sik3 (SIK family kinase 3): Sik3<tm1Htake>/Sik3<tm1Htake> PMID:22662228
- Arv1 (ARV1 homolog, fatty acid homeostasis modulator): Arv1<tm1.2Geno>/Arv1<tm1.2Geno> PMID:29491146
- Cd36 (CD36 molecule): Cd36<tm1Mfe>/Cd36<tm1Mfe> PMID:18242221
- Plaat3 (phospholipase A and acyltransferase 3): Plaat3<tm1.1Hsul>/Plaat3<tm1.1Hsul> PMID:19136964
- Slc27a5 (solute carrier family 27 (fatty acid transporter), member 5): Slc27a5<tm1Asta>/Slc27a5<tm1Asta> PMID:16618416
- Lyplal1 (lysophospholipase-like 1): Lyplal1<em1Espel>/Lyplal1<em1Espel> PMID:36748836

Phenotype: decreased liver triglyceride level
reduced concentration of naturally occurring esters of three fatty acids and glycerol in the liver; triglycerides are widespread in adipose tissue, commonly circulate in the blood in the form of lipoproteins, and are involved in the process of bidirectional transference of adipose fat and blood glucose with the liverower than normal concentration of triacylglycerols in the liver
Identifier: MP:0009356
Synonyms: decreased hepatic triglyceride level; reduced hepatic triglyceride level; reduced liver triglyceride level
Parent terms: is a decreased triglyceride level; is a abnormal liver triglyceride level
